Organism: Mus musculus
Source: singleCellBase
Tissue: Cochlea

Markers, PMID 30063705 (2):
- Cd79a (CD79A antigen (immunoglobulin-associated alpha))
- Cx3cr1 (C-X3-C motif chemokine receptor 1)

Cell type: Macrophages, Cochlea
Subtypes: Pan macrophages
Papers: High-resolution transcriptional dissection of in vivo Atoh1-mediated hair cell conversion in mature cochleae identifies Isl1 as a coreprogramming factor
